lipase activity (GO:0016298)
Danio rerio, FishEnrichr library GO Molecular Function 2018

Set type: genes annotated to a Gene Ontology molecular function

Genes (22):
- abhd2b (abhydrolase domain containing 2, acylglycerol lipase b)
- pnpla2 (patatin-like phospholipase domain containing 2)
- pnpla3 (patatin-like phospholipase domain containing 3)
- pitpnm3 (PITPNM family member 3)
- si:dkey-177p2
- sec23ip (SEC23 interacting protein)
- abhd3 (abhydrolase domain containing 3, phospholipase)
- pla2g4aa (phospholipase A2, group IVAa (cytosolic, calcium-dependent))
- si:ch211-93f2
- lipf (lipase F, gastric type)
- abhd6a (abhydrolase domain containing 6, acylglycerol lipase a)
- ddhd1b (DDHD domain containing 1b)
- mgll (monoglyceride lipase)
- ces2a (carboxylesterase 2a)
- ddhd1a (DDHD domain containing 1a)
- abhd6b (abhydrolase domain containing 6, acylglycerol lipase b)
- ddhd2 (DDHD domain containing 2)
- pla2g4ab (phospholipase A2, group IVAb (cytosolic, calcium-dependent))
- si:ch211-214p16
- abhd2a (abhydrolase domain containing 2, acylglycerol lipase a)
- cel.1 (carboxyl ester lipase, tandem duplicate 1)
- abhd12 (abhydrolase domain containing 12, lysophospholipase)
